# glucuronate metabolic process

Organism: Rattus norvegicus
Source: Gene Ontology annotations
Aspect: biological process
Evidence codes: ISO sequence orthology

The chemical reactions and pathways involving glucuronate, any salt or ester of glucuronic acid, the uronic acid formally derived from glucose by oxidation of the hydroxymethylene group at C-6 to a carboxyl group.

Genes annotated directly (1):
- Ugt1a6a (UDP glucuronosyltransferase family 1 member A6a): acts upstream of or within, ISO

Further genes annotated to more specific terms (4):
Sord, Cryl1, Akr1a1, Dcxr

Identifier: GO:0019585
Synonyms: glucuronate metabolism
Parent terms: is a monocarboxylic acid metabolic process
Child terms with annotated genes: glucuronate catabolic process (4)
